# ATOH8 (atonal bHLH transcription factor 8)

Organism: Homo sapiens
Source: ChEA3 tissue library, colon
Content: genes co-expressed with the factor in samples of this tissue

Co-expressed genes (300):
LAYN, EHD2, FZD4, LRRC32, PXDC1, FOXC2, PCDHGC3, PXDN, VIM, FBXL7, CNN3, CRIM1, HEY1, GALNT18, CCN1, CNRIP1, CNTNAP1, SHE, RPS6KA2, TEK, GLRB, TCF7L1, PDGFB, TUBB6, TGFBR2,
RIPOR1, EVC2, STK32B, RUSC2, SEMA3G, ENG, PCDHGA4, CYB5R3, LEPR, RTL8B, RASGRF2, PLXND1, FGFR1, SHISA4, EPAS1, ARMCX2, GPRC5B, LHFPL6, ABLIM3, NID1, PTPRM, DCHS1, WWTR1, PIEZO2, A4GALT,
GNG11, LAMB1, MID2, TIMP2, LAMB2, LAMC1, EFEMP2, LDOC1, CASP12, ARHGEF17, TIMP3, PDPN, SRPX, PIP5K1C, NTN4, IL6ST, FGD5, IGFBP4, TNS2, RP11-686D22.7, PLS3, DLC1, THBS1, TBX1, SASH1,
COL4A2, DKK3, LDB2, SOX18, ECSCR, SLC39A13, ARHGAP31, CCN2, PEA15, GJA4, RHOJ, ZNF521, SHC1, HTRA1, MYCT1, BMP6, PCDHGA11, FLT4, MPDZ, BCAT1, RPL13AP5, TMTC1, CAV1, ERG, RTL8C,
MYH10, PCDHGA12, SPARC, TIE1, SRGAP2D, HSPG2, PALM2AKAP2, KANK3, SOX17, AFAP1L1, PEAR1, PDE2A, MRC2, ROBO4, PCDHGB7, HOXD8, CDH5, DAB2, NUAK1, RAI14, SYDE1, ITGA5, CCDC92, SELENON, KIF17,
TDRD10, ANXA5, RECK, TNFAIP1, PCDH12, SLC12A4, NHERF2, LAMA4, EFEMP1, MYLK2, TGFB1I1, GIPC3, PCDHGB5, CAVIN2, TM4SF18, TSPAN4, F2R, SAMD14, SH3RF3, TRIM8, PODXL, BEND3P2, TEAD2, SDC3, TCEA2,
ADCY4, ART4, RP11-281O15.7, MRGPRX4, NRG3, KCNIP1, KLHL4, HYAL2, TSPAN18, EDN1, RP11-686D22.3, ANKRD1, FTH1P15, GRAP, ZNF362, RBMS1, RGS3, DIPK2B, GJA1, LTBP1, PCDHGB3, COL4A1, PCDHGB2, KDR, PLSCR4,
EGFL7, THSD1, RASIP1, IGFBP7, HEG1, KRABD3, PECAM1, ITGB3, PCDHGA7, HYI, SPHK1, CD81, PDGFC, CCM2L, DLGAP4, C8orf58, SHROOM4, SORBS3, TMEM255B, ADGRL4, GALNT15, TMEM109, INSYN2B, ABI3BP, CDH13,
MCAM, AKT3, QKI, DNAJB4, OTOF, RIMKLB, EXOC3L1, PLA2G4C, DOCK6, FLT1, MARK4, MRPL50P2, NRP2, CTIF, MAP4, GATA2, WWC3, TIPE3, FSTL1, JCAD, LOXL2, LIMCH1, CD99L2, LGALS1, AC255361.1,
SH3GL1, BCL6B, PREX2, SYNPO, FABP4, TSPYL5, COPZ2, TMEM235, ACVR1, GPR176, FRMD4A, FN1, PCDHGA9, TCF4, HOMER3, ITGB1, VAT1, ADGRF5, ARHGAP23, RAI2, RP11-51F16.8, CYP2AC1P, FMNL3, ANGPT2, RELN,
CAV2, DRAM1, BGN, MICU3, B3GNT9, LRRC8A, ZC3H7B, COX7A1, LIX1L, INKA1, GRB10, ZEB1, RAB34, LRRC70, SLC30A3, ALDH1A1, CHST10, DLL4, SIRPA, HNRNPUP1, FRMD6, HMGN2P15, PLPP7, TMEM256-PLSCR3, STOM,
CD248, FILIP1L, PKIG, CDK2AP1, COL8A1, BMX, MARVELD1, BOK, ABCA4, TRPV4, MLLT1, DEGS1, FNDC4, AC006116.27, CLEC14A, TMOD2, TAL1, ARHGEF15, PITPNM2, LAMP3, SAMD4A, ADGRA2, BACE1, RBMS2, CIMAP1D
